Gene set: Acetolactate synthase complex
Species: Homo sapiens
Database: Enrichr library Jensen COMPARTMENTS
Set type: proteins located in a subcellular compartment
Resource: http://compartments.jensenlab.org/

Genes (16):
LYPD4 LARS1 APP SIM2 CTSH SRR OGG1 NCR3 ALS2 BCL2A1 CA10 ALMS1 EEF1A1 ACHE FLNB ABCC8
